Organism: Caenorhabditis elegans
Source: Gene Ontology annotations
Aspect: biological process
Evidence codes: IMP mutant phenotype

Genes annotated directly (1):
- pdi-6 (Protein disulfide-isomerase A6 homolog): involved in, IMP PMID:24508390

GO term: negative regulation of IRE1-mediated unfolded protein response
Any process that stops, prevents or reduces the frequency, rate or extent of the IRE1-mediated unfolded protein response.
Identifier: GO:1903895
Synonyms: down regulation of endoplasmic reticulum unfolded protein response; IRE1 signaling; down regulation of IRE1 branch of UPR; down regulation of IRE1-mediated unfolded protein response; down regulation of UPR signaling by IRE1 stress sensor; down-regulation of endoplasmic reticulum unfolded protein response; IRE1 signaling; down-regulation of IRE1 branch of UPR
Parent terms: is a negative regulation of endoplasmic reticulum unfolded protein response; is a regulation of IRE1-mediated unfolded protein response
Regulates: negatively regulates IRE1-mediated unfolded protein response
